Organism: Canis lupus familiaris
Source: Gene Ontology annotations
Aspect: biological process
Evidence codes: IBA biological aspect of ancestor; IEA electronic annotation

Genes annotated directly (3):
- WASHC5 (WASH complex subunit 5): involved in, IEA
- SPIRE2 (spire type actin nucleation factor 2): involved in, IBA; IEA
- SPIRE1 (spire type actin nucleation factor 1): involved in, IBA; IEA

GO term: polar body extrusion after meiotic divisions
The cell cycle process in which two small cells are generated, as byproducts destined to degenerate, as a result of the first and second meiotic divisions of a primary oocyte during its development to a mature ovum. One polar body is formed in the first division of meiosis and the other in the second division; at each division, the cytoplasm divides unequally, so that the polar body is of much smaller size than the developing oocyte. At the second division in which a polar body is formed, the polar body and the developing oocyte each contain a haploid set of chromosomes.
Identifier: GO:0040038
Parent terms: is a meiotic cytokinesis; part of female meiotic nuclear division
